GO term: heme oxidation
Species: Saccharomyces cerevisiae S288C
Database: Gene Ontology annotations
Description: The chemical reactions and pathways resulting in the loss of electrons from one or more atoms in heme.
Identifier: GO:0006788
Synonyms: haem oxidation
Parent terms: is a heme metabolic process; part of porphyrin-containing compound catabolic process
Aspect: biological process
Evidence codes: IEA electronic annotation

Genes annotated directly (1):
- HMX1 (Hmx1p): involved in, IEA
